Gene list: MP:0002135 abnormal kidney morphology
Species: Mus musculus
Database: Enrichr library MGI Mammalian Phenotype 2017
Set type: genes associated with a phenotype

Genes (167):
Acd, Ace, Acot4, Adamts1, Agt, Agtr2, Aldoc, Amer1, Ap4e1, Apcs, Aprt, Aqp2, Aqp6, Arhgap35, Arhgdia, Arid5b, Arsg, Atp6v0d1, Bcl2, Bcl2l11, Bdkrb2, Bmp5, Bmper, Braf, Cdkn1c,
Chd2, Cldn7, Cln3, Col4a1, Col4a3, Col4a4, Col4a5, Cpa3, CSHL1, Cyp24a1, Cyp26a1, Dact1, Dact3, Dkc1, Dnah11, Dnah5, Dpf2, Dspp, Enpp1, Epha6, Ermp1, Etv5, Faim2, Fam20a, Fas,
Fgf23, Fmn1, Folr1, Foxc1, Frem1, Galc, Galk2, Galnt3, Gata2, Gata5, Gdf1, Gdf10, Gdf15, Gdnf, Gfra1, Gla, Gli3, Glis2, Gnas, Gne, Golm1, Gpc3, Grem1, Gstz1, Hells,
Hsd11b2, Hsd17b2, Hspa4l, Ift172, Invs, Itga8, Kiss1r, Kl, Kras, Lamb2, Lamc2, Lancl2, Lepr, Lgr4, Limk2, Lin7c, Lmx1b, Lrrk2, Lzts2, Maf, Mafb, Mdm2, Meis1, Mir192, Mmp14,
Ndfip2, Nfat5, Nfia, Nos3, Nphs1, Npnt, Otc, Ovol1, Pcnt, Pdgfb, Pex5, Pik3c2a, Pla2g15, Ppp4r2, Ppt1, Prdx6, Prickle1, Pkd1, Pkd2, Prkdc, Ptcd2, Ptgis, Ptgs1, Ptgs2, Tns1,
Ret, Cck, Robo1, Robo2, Rspo1, Sall1, Cd36, Scgb1a1, Scnn1b, Sdccag8, Sdhb, Serpine1, Sgpl1, Sgsh, Six1, Six2, Skp2, Slc12a1, Slc3a1, Slit3, Xdh, Spry1, Ssbp2, Tal1, Tbx18,
Tcra, Tfcp2l1, Tgfb2, Tgm3, Thbd, THUMPD3-AS1, Timp3, Tiparp, Tns2, Top3b, Trpv5, Tsg101, Uox, Was, Wnt5a, Zfp148, Zfp950
